# myosin binding

Organism: Rattus norvegicus
Source: Gene Ontology annotations
Aspect: molecular function
Evidence codes: IBA biological aspect of ancestor; IDA direct assay; IEA electronic annotation; IPI physical interaction; ISO sequence orthology; ISS sequence or structural similarity; TAS traceable author statement

Binding to a myosin; myosins are any of a superfamily of molecular motor proteins that bind to actin and use the energy of ATP hydrolysis to generate force and movement along actin filaments.

Genes annotated directly (13):
- Vezt (vezatin, adherens junctions transmembrane protein): enables, IEA
- Cnga3 (cyclic nucleotide gated channel subunit alpha 3): enables, IPI with Myo7a PMID:23329832
- Mybpc1 (myosin binding protein C1): enables, TAS PMID:15098652; ISS; ISO
- Arfgef2 (ARF guanine nucleotide exchange factor 2): enables, IPI with UniProtKB:Q63358 PMID:15644318
- Hap1 (huntingtin-associated protein 1): enables, IBA
- Trak2 (trafficking kinesin protein 2): enables, IBA
- Snap25 (synaptosome associated protein 25): enables, IPI with Myo5a PMID:16030255
- Fxyd1 (FXYD domain-containing ion transport regulator 1): enables, IDA PMID:23532852
- Vamp2 (vesicle-associated membrane protein 2): enables, IPI with Myo5a PMID:16030255
- Stx1a (syntaxin 1A): enables, IPI with Myo5a PMID:16030255
- Cald1 (caldesmon 1): enables, IEA; IBA
- Actc1 (actin, alpha, cardiac muscle 1): enables, IBA; ISO
- Myrip (myosin VIIA and Rab interacting protein): enables, IBA; ISO

Genes annotated directly: enables, ISO (8):
Adgrv1, Gipc1, Mybpc3, Rgs19, Rhoa, Trim32, Trpm7, Ush2a

Genes annotated directly: enables, IEA; ISO (7):
Anks4b Arfgef1 Dmd Kirrel1 Larp6 Mlph Rala

Further genes annotated to more specific terms (47):
Ampd1 Axl Calml4 Coro1a Cxcr4 Fus Gcsam Gria1 Gsn Iqgap3 Limch1 Llgl1 Lmtk2 Myl12a Myl12b Myl9 Mylk2 Myo19 Myoc Nherf1 Nkd2 Npc1l1 Pdlim2 Pycard Rab10
Rab11a Rab11b Rab14 Rab25 Rab27a Rab27b Rab3a Rab3b Rab3c Rab3d Rab6a Rab6b Rab8a Shroom1 Shroom4 Spata6 Spata6l Sptbn5 Stxbp5 Stxbp5l Taok1 Tom1

Identifier: GO:0017022
Parent terms: is a cytoskeletal protein binding
Child terms with annotated genes: myosin I binding (1); myosin V binding (19); myosin light chain binding (7); myosin heavy chain binding (13); myosin II binding (9); myosin VI binding (3)
